regulation of potassium ion export across plasma membrane
Gallus gallus, Gene Ontology annotations

Any process that modulates the frequency, rate or extent of potassium ion export across the plasma membrane.

Identifier: GO:1903764
Parent terms: is a regulation of potassium ion transmembrane transport
Regulates: regulates potassium ion export across plasma membrane
Child terms with annotated genes: negative regulation of potassium ion export across plasma membrane (3); positive regulation of potassium ion export across plasma membrane (1)
Aspect: biological process
Evidence codes: IEA electronic annotation

Genes annotated directly (3):
- WNK4 (WNK lysine deficient protein kinase 4): involved in, IEA
- DLG1 (discs large MAGUK scaffold protein 1): involved in, IEA
- KCNIP2 (potassium voltage-gated channel interacting protein 2): involved in, IEA

Further genes annotated to more specific terms (3):
- KCNE5 (potassium voltage-gated channel subfamily E regulatory subunit 5)
- KCNH2 (potassium voltage-gated channel subfamily H member 2)
- NEDD4 (NEDD4 E3 ubiquitin protein ligase)
